GO term: HULC complex
Species: Rattus norvegicus
Database: Gene Ontology annotations
Description: A ubiquitin ligase complex that contains two RING finger proteins, which have ubiquitin ligase activity, in addition to a protein with ubiquitin-conjugating enzyme activity; catalyzes the ubiquitination of histone H2B at lysine 119 (or the equivalent residue). In Schizosaccharomyces the subunits are Rhp6, Shf1, Brl2/Rfp1 and Brl1/Rfp2.
Identifier: GO:0033503
Parent terms: is a ubiquitin ligase complex; is a ubiquitin conjugating enzyme complex; part of chromatin
Aspect: cellular component
Evidence codes: IBA biological aspect of ancestor; IEA electronic annotation; ISO sequence orthology; ISS sequence or structural similarity

Genes annotated directly (5):
- Rnf40 (ring finger protein 40): part of, ISS; IBA; ISO
- Ube2b (ubiquitin-conjugating enzyme E2B): part of, ISS; IBA; ISO
- Ube2u (ubiquitin conjugating enzyme E2 U): part of, IBA
- Rnf20 (ring finger protein 20): part of, IBA; IEA; ISO
- Ube2a (ubiquitin-conjugating enzyme E2A): part of, ISO
